GO term: seryl-selenocysteinyl-tRNA kinase activity
Species: Rattus norvegicus
Database: Gene Ontology annotations
Description: Catalysis of the reaction: Ser-tRNA(Sec) + ATP = Sep-tRNA(Sec) + ADP.
Identifier: GO:0098620
Parent terms: is a phosphotransferase activity, alcohol group as acceptor; is a catalytic activity, acting on a tRNA
Aspect: molecular function
Evidence codes: IEA electronic annotation; ISO sequence orthology

Genes annotated directly (1):
- Pstk (phosphoseryl-tRNA kinase): enables, IEA; ISO
